# Esophagus - Muscularis Female 50-59

Organism: Homo sapiens
Source: Enrichr library GTEx Tissues V8 2023
Set type: genes expressed above or below average in a tissue or tissue sample
Resource: https://gtexportal.org/home/

Up-regulated or higher (100):
CNTNAP3, KANK2, JPH2, PPP1R12A, GIPC3, FOXP1, KIAA0753, FOXF1, RGMB, ADCY5, FOXF2, HOXA4, RGMA, SGMS2, SLITRK3, HOXB4, FLNA, PPP1CB, S1PR3, LPP, CCDC69, DENND2A, CALD1, KCNMB1, SCUBE1,
BCHE, EML1, PGM5, ABCC1, PRUNE2, PARVA, WWTR1, TTC23, SLC27A6, FNBP1, RSPO3, ARSB, SMTN, ARHGAP10, NKX6-1, ARHGEF26, ITGA1, NTN1, PLEKHO1, PPP1R12C, SEMA3E, SRF, RARB, OCRL, COL4A6,
SYNM, LHCGR, SORBS1, PYGB, DES, GPC4, ANKS1A, MYH11, SEMA3A, DGKG, EPHA7, ANTXR2, HPSE2, PALLD, TPBG, HLF, INPP5A, CACNB2, CACNA1H, MYLK, SLC2A12, RBPMS, CNN1, NRP2, KLHL23,
IGSF9B, COL4A5, DMPK, ARMC9, HOXB2, WLS, TRPC6, SACK1D, MYL9, DPYSL3, SYNPO2, ACTN1, CHRM3, ZNF503, SYDE2, KCNQ4, KLHL42, LSM11, DAAM2, RGS2, CYSLTR1, ADRB3, FBXO30, DHX35, ACTG2
